Curated Gene Ontology annotations of one organism
Evidence codes: EXP inferred from experiment; IDA direct assay; ISS sequence or structural similarity

venom-mediated perturbation of voltage-gated potassium channel activity (biological process, GO:0044559)
- E7CLP2 (Putative beta-neurotoxin RjAa12f): involved in, IDA PMID:21605585

venom-mediated perturbation of voltage-gated sodium channel activity (biological process, GO:0044492)
- E7CLP2: involved in, IDA PMID:21605585

extracellular region (cellular component, GO:0005576)
- E7CLN3 (Putative beta-neurotoxin RjAa8): located in, ISS
- E7CLN6 (Putative beta-neurotoxin RjAa12): located in, ISS
- E7CLP5 (Putative beta-neurotoxin RjAa17f): located in, ISS
- E7CLP0 (Putative alpha-neurotoxin RjAa9): located in, ISS
- P86991 (Venom protein): located in, EXP PMID:21605585
- C0HJT0 (Potassium channel toxin alpha-KTx 2.19): located in, EXP PMID:26169670
- E7CLN8 (Putative alpha-neurotoxin RjAa16): located in, ISS
- F2YLA3 (Putative beta-neurotoxin RjAa14F): located in, ISS
- E7CLP4 (Putative beta-neurotoxin RjAa15f): located in, ISS
- P86989 (Putative neurotoxin): located in, EXP PMID:21605585
- E7CLN1 (Putative beta-neurotoxin RjAa4): located in, ISS
- E7CLP2: located in, IDA PMID:21605585
- E7CLN5 (Putative beta-neurotoxin RjAa7): located in, ISS
- E7CLP6 (Putative beta-neurotoxin RjAa2f): located in, ISS
- E7CLN2 (Putative beta-neurotoxin RjAa43): located in, ISS
- E7CLN0 (Putative beta-neurotoxin RjAa2): located in, ISS
- E7CLN7 (Putative alpha-neurotoxin RjAa13): located in, ISS
- P86992 (Putative beta-neurotoxin): located in, EXP PMID:21605585
- C0HJS9 (Potassium channel toxin alpha-KTx 1.18): located in, EXP PMID:26169670
- E7CLP1 (Putative beta-neurotoxin RjAa32): located in, ISS
- E7CLN9 (Putative alpha-neurotoxin RjAa44): located in, ISS
- P86990 (Non-toxic venom protein): located in, EXP PMID:21605585
- E7CLN4 (Putative beta-neurotoxin RjAa1): located in, ISS
- E7CLP3 (Putative beta-neurotoxin RjAa10f): located in, ISS

potassium channel regulator activity (molecular function, GO:0015459)
- E7CLP2: enables, IDA PMID:21605585

sodium channel regulator activity (molecular function, GO:0017080)
- E7CLP2: enables, IDA PMID:21605585

toxin activity (molecular function, GO:0090729)
- E7CLP2: enables, IDA PMID:21605585

Organism: Rhopalurus junceus
